Gene set: PMC10324218-13048 2023 1209 MOESM1 ESM.xlsx-GH Vs C DEGs-down-Gene Name
Species: Homo sapiens
Database: Enrichr library Rummagene signatures
Study: PMC10324218
Set type: gene sets mined from supplementary tables of open-access papers
Resource: https://rummagene.com/

Labelled down (167):
CHST8, GRK4, HHIP, PLD2, ACACB, NPY1R, TBX18, GSTT4, MISP3, ST6GALNAC6, CGB8, HCRTR2, ECRG4, PCDH18, ZC2HC1B, TKTL1, SSTR2, SORCS2, ABI3BP, MEGF11, ABCG2, TFF2, TMEM119, PLA2G7, KBTBD12,
GRIN2B, RAB6B, PLEKHG6, EPOR, SYT1, NEFL, AS3MT, PHEX, MECOM, RASSF7, NGEF, RASAL1, KCNF1, TRIB3, ABCC8, RAI2, SEMA3A, TAC1, LRRC4B, DTX1, HAND2, SYT6, PRG4, ARHGAP24, MDK,
L1CAM, SEMA6C, FBP1, CCL2, EEPD1, CGB5, TMEM179, CDH7, TXNIP, NELL2, ANKH, LXN, HEBP2, SLC6A15, CLEC14A, AGTR1, CATSPERG, SLC1A6, GDF15, ZC3H12D, RDH5, CEACAM19, CCDC68, DDIT4L, SCN10A,
NR1H4, SLC26A11, CDH9, OTOS, PPP1R14A, CCDC73, SLITRK5, WDR64, ANO5, TMEM54, SPTSSB, INHBE, MAB21L2, HTR1F, FRS3, PSPH, SVIL, EGFLAM, LHB, FIBIN, CAMK4, THSD1, B3GALNT1, STC2, ENO2,
SV2C, CATSPERB, NDRG4, CGB7, TCEAL9, C1QTNF2, KCTD19, IFIT3, TMPRSS15, KCNA4, RASL12, CGB3, NEFM, TENM1, ANGPTL1, GRAMD2A, TMEM61, LYPD1, PRSS35, CGB2, DDAH1, KIAA0408, CLCA2, AMACR, FAM227A,
TCF21, ABCB9, UNC13C, HEBP1, NXPH4, TMEFF2, ADAM33, CALB2, PCDH10, ECT2L, PIGR, PDCD4, MLLT11, ANKRD22, FZD6, SLC39A12, SLC35G1, PAMR1, RILPL2, ADGRB3, KLHL41, ELOVL4, CYP1A1, RUNX1T1, HOXC4,
TSPAN12, GPLD1, HDHD3, SHD, NTNG1, ID3, LEAP2, CCDC92, CCNJL, ANO4, COL14A1, TMEM266, TMEM59L, SPACA6, CGB1, CHODL, TPD52L1
